Organism: Xenopus laevis
Source: Alliance of Genome Resources disease annotations
Evidence codes: IEA electronic annotation

Associated genes (52):
- ccl20.L (C-C motif chemokine ligand 20 L homeolog): marker via orthology, IEA based on CCL20 (Hsa)
- add2.S (adducin 2 S homeolog): implicated via orthology, IEA based on ADD2 (Hsa)
- shh.L (sonic hedgehog L homeolog): marker via orthology, IEA based on SHH (Hsa)
- ptgs1.S (prostaglandin-endoperoxide synthase 1 S homeolog): implicated via orthology, IEA based on PTGS1 (Hsa)
- agtr1.S (angiotensin II receptor type 1 S homeolog): marker via orthology, IEA based on AGTR1 (Hsa)
- agtr2.L (angiotensin II receptor type 2 L homeolog): marker via orthology, IEA based on AGTR2 (Hsa) | implicated via orthology, IEA based on AGTR2 (Hsa)
- otub1.S (OTU deubiquitinase, ubiquitin aldehyde binding 1 S homeolog): marker via orthology, IEA based on OTUB1 (Hsa)
- tnf.S (tumor necrosis factor S homeolog): marker via orthology, IEA based on TNF (Hsa)
- add2.L (adducin 2 L homeolog): implicated via orthology, IEA based on ADD2 (Hsa)
- shh.S (sonic hedgehog S homeolog): marker via orthology, IEA based on SHH (Hsa)
- ccl20.S (C-C motif chemokine ligand 20 S homeolog): marker via orthology, IEA based on CCL20 (Hsa)
- mtr.L (5-methyltetrahydrofolate-homocysteine methyltransferase L homeolog): implicated via orthology, IEA based on MTR (Hsa)
- itgb1.L (integrin subunit beta 1 L homeolog): marker via orthology, IEA based on ITGB1 (Hsa)
- agtr1.L (angiotensin II receptor type 1 L homeolog): marker via orthology, IEA based on AGTR1 (Hsa)
- fabp1.L (fatty acid binding protein 1 L homeolog): marker via orthology, IEA based on FABP1 (Hsa)
- ace.L (angiotensin I converting enzyme L homeolog): implicated via orthology, IEA based on ACE (Hsa)
- pla2g7.L (phospholipase A2 group VII L homeolog): implicated via orthology, IEA based on PLA2G7 (Hsa)
- otub1.L (OTU deubiquitinase, ubiquitin aldehyde binding 1 L homeolog): marker via orthology, IEA based on OTUB1 (Hsa)
- stat4.L (signal transducer and activator of transcription 4 L homeolog): implicated via orthology, IEA based on STAT4 (Hsa)
- sell.S (selectin L S homeolog): marker via orthology, IEA based on SELL (Hsa)
- cfb.S (complement factor B S homeolog): marker via orthology, IEA based on CFB (Hsa) | implicated via orthology, IEA based on CFB (Hsa)
- fn1.S (fibronectin 1 S homeolog): marker via orthology, IEA based on FN1 (Hsa)
- c3.L (complement C3 L homeolog): marker via orthology, IEA based on C3 (Hsa)
- ngf.L (nerve growth factor L homeolog): implicated via orthology, IEA based on NGF (Hsa)
- add1.L (adducin 1 L homeolog): implicated via orthology, IEA based on ADD1 (Hsa)
- tnf.L (tumor necrosis factor L homeolog): marker via orthology, IEA based on TNF (Hsa)
- il18.S (interleukin 18 gene 1 S homeolog): marker via orthology, IEA based on IL18 (Hsa)
- pde5a.S (phosphodiesterase 5A S homeolog): implicated via orthology, IEA based on PDE5A (Hsa)
- il18.L (interleukin 18 gene 1 L homeolog): marker via orthology, IEA based on IL18 (Hsa)
- spry2.S (sprouty RTK signaling antagonist 2 S homeolog): implicated via orthology, IEA based on SPRY2 (Hsa)
- chga.L (chromogranin A L homeolog): implicated via orthology, IEA based on CHGA (Hsa)
- il1b.S (interleukin 1 beta S homeolog): implicated via orthology, IEA based on IL1B (Hsa)
- spry2.L (sprouty RTK signaling antagonist 2 L homeolog): implicated via orthology, IEA based on SPRY2 (Hsa)
- tnfrsf1a.L (TNF receptor superfamily member 1A L homeolog): marker via orthology, IEA based on TNFRSF1A (Hsa)
- sell.L (selectin L L homeolog): marker via orthology, IEA based on SELL (Hsa)
- il1b.L (interleukin 1 beta L homeolog): implicated via orthology, IEA based on IL1B (Hsa)
- ngf.S (nerve growth factor S homeolog): implicated via orthology, IEA based on NGF (Hsa)
- pde5a.L (phosphodiesterase 5A L homeolog): implicated via orthology, IEA based on PDE5A (Hsa)
- igf1r.S (insulin like growth factor 1 receptor S homeolog): implicated via orthology, IEA based on IGF1R (Hsa)
- fn1.L (fibronectin 1 L homeolog): marker via orthology, IEA based on FN1 (Hsa)
- tlr1.L (toll-like receptor 1 L homeolog): implicated via orthology, IEA based on TLR1 (Hsa)
- tlr9.L (toll like receptor 9 L homeolog): implicated via orthology, IEA based on TLR9 (Hsa)
- igf1r.L (insulin like growth factor 1 receptor L homeolog): implicated via orthology, IEA based on IGF1R (Hsa)
- fabp1.S (fatty acid binding protein 1 S homeolog): marker via orthology, IEA based on FABP1 (Hsa)
- havcr1.L (hepatitis A virus cellular receptor 1 L homeolog): marker via orthology, IEA based on HAVCR1 (Hsa)
- cfb.L (complement factor B L homeolog): marker via orthology, IEA based on CFB (Hsa) | implicated via orthology, IEA based on CFB (Hsa)
- add1.S (adducin 1 S homeolog): implicated via orthology, IEA based on ADD1 (Hsa)
- c3.S (complement C3 S homeolog): marker via orthology, IEA based on C3 (Hsa)
- itgb1.S (integrin subunit beta 1 S homeolog): marker via orthology, IEA based on ITGB1 (Hsa)
- tnfrsf1a.S (TNF receptor superfamily member 1A S homeolog): marker via orthology, IEA based on TNFRSF1A (Hsa)
- acsm3.L (acyl-CoA synthetase medium chain family member 3 L homeolog): implicated via orthology, IEA based on ACSM3 (Hsa)
- chga.S (chromogranin A S homeolog): implicated via orthology, IEA based on CHGA (Hsa)

Disease: IgA glomerulonephritis
A glomerulonephritis characterized by build up of IgA antibody in the glomerulus.
Identifier: DOID:2986
Synonyms: Berger's disease; Berger's IgA or IgG nephropathy; Berger disease; Bergers Disease; focal glomerulonephritis; Glomerulonephritides, IGA
Parent terms: is a glomerulonephritis; is a autoimmune disease
